positive regulation of cytoplasmic stress granule assembly
Mus musculus, Gene Ontology annotations

Any process that starts or increases the rate, frequency or extent of cytoplasmic stress granule assembly, the aggregation, arrangement and bonding together of proteins and RNA molecules to form a cytoplasmic stress granule.

Identifier: GO:0062029
Parent terms: is a regulation of cytoplasmic stress granule assembly; is a positive regulation of organelle assembly
Regulates: positively regulates cytoplasmic stress granule assembly
Aspect: biological process
Evidence codes: IEA electronic annotation; ISO sequence orthology; ISS sequence or structural similarity

Genes annotated directly (6):
- Atg5 (autophagy related 5): involved in, ISO; IEA
- Becn1 (beclin 1, autophagy related): involved in, ISO; IEA
- Caprin1 (cell cycle associated protein 1): involved in, ISS; IEA; ISO
- Hif1a (hypoxia inducible factor 1, alpha subunit): involved in, ISO
- Hsf1 (heat shock factor 1): involved in, ISO
- Ubap2l (ubiquitin-associated protein 2-like): involved in, ISS; ISO
